Hypercalcemia
Homo sapiens, Enrichr library Jensen DISEASES

Set type: genes associated with a disease
Resource: http://diseases.jensenlab.org/

Genes (31):
- ACP5 (acid phosphatase 5, tartrate resistant)
- ALB (albumin)
- ALPL (alkaline phosphatase, biomineralization associated)
- AP2S1 (adaptor related protein complex 2 subunit sigma 1)
- AVP (arginine vasopressin)
- BGLAP (bone gamma-carboxyglutamate protein)
- CALCA (calcitonin related polypeptide alpha)
- CASR (calcium sensing receptor)
- CDC73 (cell division cycle 73)
- CYP27B1 (cytochrome P450 family 27 subfamily B member 1)
- FGF23 (fibroblast growth factor 23)
- GAST (gastrin)
- GNA11 (G protein subunit alpha 11)
- IL1A (interleukin 1 alpha)
- IL6 (interleukin 6)
- KL (klotho)
- MEN1 (menin 1)
- MGAM (maltase-glucoamylase)
- MYOM2 (myomesin 2)
- OXA1L (OXA1L mitochondrial inner membrane insertase)
- PDLIM1 (PDZ and LIM domain 1)
- PTH (parathyroid hormone)
- PTH1R (parathyroid hormone 1 receptor)
- PTHLH (parathyroid hormone like hormone)
- SEPTIN4 (septin 4)
- STC1 (stanniocalcin 1)
- TNFRSF11A (TNF receptor superfamily member 11a)
- TNFRSF11B (TNF receptor superfamily member 11b)
- TNFSF11 (TNF superfamily member 11)
- TRPV5 (transient receptor potential cation channel subfamily V member 5)
- VDR (vitamin D receptor)
